# ATP hydrolysis activity

Organism: Xenopus laevis
Source: Gene Ontology annotations
Aspect: molecular function
Evidence codes: IDA direct assay; IEA electronic annotation; ISS sequence or structural similarity

Catalysis of the reaction: ATP + H2O = ADP + H+ phosphate. ATP hydrolysis is used in some reactions as an energy source, for example to catalyze a reaction or drive transport against a concentration gradient.

Genes annotated directly (10):
- mcm2.L (minichromosome maintenance complex component 2 L homeolog): contributes to, IDA PMID:16369567 | enables, IEA
- mcm3.L (minichromosome maintenance complex component 3 L homeolog): contributes to, IDA PMID:16369567 | enables, IEA
- mcm4.L (minichromosome maintenance complex component 4 L homeolog): contributes to, IDA PMID:16369567 | enables, IEA
- mcm4.S (minichromosome maintenance complex component 4 S homeolog): contributes to, ISS | enables, IEA
- mcm5.L (minichromosome maintenance complex component 5 L homeolog): contributes to, IDA PMID:16369567 | enables, IEA
- mcm5.S (minichromosome maintenance complex component 5 S homeolog): contributes to, ISS | enables, IEA
- mcm6.2.L (minichromosome maintenance complex component 6 gene 2 L homeolog): contributes to, IDA PMID:16369567 | enables, IEA
- mcm7.S (minichromosome maintenance complex component 7 S homeolog): contributes to, IDA PMID:16369567 | enables, IEA
- myo19.S (myosin XIX S homeolog): enables, ISS
- vcp.S (valosin containing protein S homeolog): enables, IDA PMID:2140770; IEA

Genes annotated directly: enables, IEA (247):
abca1.S, abca12.S, abca2.L, abca3.L, abca3.S, abca4.L, abca5.L, abca5.S, abca8.L, abcb1.L, abcb11.2.S, abcb6.L, abcb7.L, abcb8.L, abcb9.L, abcc1.L, abcc10.L, abcc13.L, abcc2.L, abcc3.L, abcc4.L, abcc5.L, abcc6.L, abcd1.L, abcd1.S,
abcd2.L, abcd2.S, abcd3.S, abce1.L, abce1.S, abcf1.L, abcf2.L, abcf3.L, abcf3.S, abcg1.L, abcg2.L, abcg2.S, afg1l.L, afg2a.L, afg2b.L, afg3l1.S, afg3l2.L, ak6.L, ak6.S, atad1.L, atad1.S, atad2b.L, atad5.L, atad5.S, atp10a.L,
atp10b.L, atp11a.L, atp11a.S, atp11b.L, atp11c.L, atp11c.S, atp12a.L, atp12a.S, atp13a1.L, atp13a2.L, atp13a4.L, atp13a4.S, atp13a5l.2.L, atp13a5l.3.L, atp13al.L, atp13al.S, atp1a1.L, atp1a1.S, atp1a2.L, atp1a2.S, atp1a3.L, atp1a3.S, atp2a1.S, atp2a2.S, atp2a3.L,
atp2a3.S, atp2b1.S, atp2b2.L, atp2b2.S, atp2b3.S, atp2b4.S, atp2c1.L, atp2c1.S, atp2c2.L, atp2c2.S, atp4a.S, atp6v1a.L, atp6v1a.S, atp6v1al.L, atp7a.L, atp7b.L, atp8a1.L, atp8a1.S, atp8b1.S, atp8b3.L, atp8b4.L, atp8b4.S, atp9b.L, bcs1l.L, blm.S,
btaf1.L, carns1.L, cct2.L, cct2.S, cct3.S, cct4.L, cct4.S, cct5.S, cct6a.L, cct6a.S, cct7.L, cct7.S, cct8.L, cct8.S, cdc6.L, cdc6.S, cftr.S, chd8.L, chd8.S, chtf18.L, clpx.L, clpx.S, ddx1.L, ddx21.L, ddx21.S,
ddx3x.S, ddx42.L, ddx55.S, ddx6.L, dhx29.L, dhx32.L, drc11.L, fign.L, fign.S, fignl2.S, get3.L, get3.S, hsp70.L, hsp90aa1.L, hsp90ab1.S, hsp90b1.L, hsp90b1.S, hspa13.L, hspa14.L, hspa14.S, hspa1a.L, hspa1a.S, hspa1l.S, hspa2.L, hspa4.L,
hspa4.S, hspa5.S, hspa8.L, hspa9.L, hspa9.S, hsph1.L, hsph1.S, hyou1.L, hyou1.S, katna1.S, katnal1.L, katnal1.S, katnal2.L, lonp1.L, lonp2.L, mcm6.L, mcm6.S, mcm7.L, mcm8.L, mcm9.L, mlh1.S, mlh3.L, morc3.2.L, morc3.2.S, morc3.S,
nav2.L, nav2.S, nav3.L, nav3.S, nsf.L, nsf.S, ola1.L, ola1.S, orc1.L, pex1.L, pex6.S, pif1.L, pms1.S, pms2.L, psmc1.L, psmc1.S, psmc2.L, psmc2.S, psmc3.S, psmc4.L, psmc5.L, psmc5.S, psmc6.L, psmc6.S, rad50.L,
rad50.S, rad54l2.L, rad54l2.S, rfc1.L, rfc2.L, rfc4.L, rfc5.L, rfc5.S, ruvbl1.S, ruvbl2.L, sat2.L, shoc1.L, smarcal1.L, smc1a.L, smc1a.S, smc1b.L, smc2.L, smc3.L, smc3.S, smc4.L, smc5.S, spast.L, spast.S, spg7.L, tap1.L,
tap2.L, tcp1.L, tcp1.S, tor1a.L, tor1a.S, tor1b.L, tor2a.L, tor3a.L, tor4a.L, tor4a.S, trap1.L, trap1.S, trip13.L, vps4a.L, vps4b.L, vps4b.S, vwa8.L, wrn.L, wrnip1.L, yme1l1.L, yme1l1.S, zmcm3.L

Genes annotated directly: enables, IEA; ISS (5):
atad3a.L, atad3a.S, cftr.L, fignl1.L, hspa5.L

Genes annotated directly: enables, ISS; IEA (4):
ddx25.L ddx4.L dhx9.L dna2.S

Identifier: GO:0016887
Synonyms: adenosine 5'-triphosphatase activity; adenosine triphosphatase activity; adenosinetriphosphatase activity; ATP hydrolase activity; ATP phosphohydrolase activity
Parent terms: is a ribonucleoside triphosphate phosphatase activity; part of ATP-dependent activity
